chronic asthma
Homo sapiens, Alliance of Genome Resources disease annotations

An asthma that is characterized by the development of persistent airway inflammation and recurrent attacks of breathlessness and wheezing, which vary in severity and frequency.

Identifier: DOID:0080809
Synonyms: chronic obstructive asthma; chronic obstructive asthma with acute exacerbation; chronic obstructive asthma with status asthmaticus
Parent terms: is a asthma
Child terms with annotated genes: extrinsic asthma (40); childhood-onset asthma (28); nocturnal asthma (2); intrinsic asthma (37)
Evidence codes: IAGP association of genotype and phenotype; IEA electronic annotation

Associated genes (3):
- NGF (nerve growth factor): implicated via orthology, IEA based on Ngf (Rno)
- PGAP3 (post-GPI attachment to proteins phospholipase 3): implicated, IAGP PMID:32795586
- ZPBP2 (zona pellucida binding protein 2): implicated, IAGP PMID:21985515

Further genes annotated to more specific terms (82):
PTGDR, SPINK5, HLA-DPA1, CYSLTR2, CCL5, HLA-DRB4, HLA-B, EPX, HLA-C, TIMD4, VDR, FANCC, NPSR1, PTGER2, NOS1, STIP1, FAS, HLA-DQA1, ALOX5, CACNG6, TBXA2R, HLA-DPB1, PPIA, IL17A, NFKBIA,
HSPA1B, HLA-DRB3, CYP27B1, ORMDL3, GSDMB, CCR3, HLA-E, LTC4S, WDR36, IL6, RORA, CHIT1, RNASE3, IL4, PTGIR, IL33R, SEMA3D, IFNGR2, IKZF3, TRPV1, FASLG, IL7R, PTGS2, ADCY9, CYSLTR1,
ADRB2, PHF11, PCDH1, PTGER4, EDN1, TBX21, HPGDS, HLA-DQB1, TNC, RCBTB1, IL17F, PDE4D, DENND1B, GLCCI1, LRRC3C, TACR1, CTNNA3, HLA-DOA, PTGER3, HLA-DRB1, PKDCC, TAP2, NOS2, GC, CDHR3,
PTGDR2, HLX, TRPA1, IL33, BCL2, IL5, FLG
